Compounds and their targets, Probes & Drugs
Organism: Homo sapiens

PD218200: REP (biochemical pActivity 4.52); TGM2 (biochemical pActivity 4.19); F12 (biochemical pActivity 4.88)
HeE1-2Tyr: REP (biochemical pActivity 4.56)
PD096007: REP (biochemical pActivity 4.56); ALDH1A1 (biochemical pActivity 4.75); PRSS1 (biochemical pActivity 4.0)
RHOIFOLIN: REP (biochemical pActivity 4.57)
PD079639: REP (biochemical pActivity 4.57); 1A (biochemical pActivity 4.67)
ABACAVIR: REP (biochemical pActivity 4.61)
QUERCITRIN: REP (biochemical pActivity 4.62)
LY-333328: REP (biochemical pActivity 4.62)
Triptohypol C: REP (biochemical pActivity 4.66); NR4A1 (biochemical pActivity 6.06)
PROTAC SARS-CoV-2 3CLPro degrader 2: REP (biochemical pActivity 4.67)
PX-12: REP (biochemical pActivity 4.67); TXNRD1 (inhibitor; biochemical pActivity 4.81); TXN (inhibitor; cellular pActivity 5.68; drug target)
PD241835: REP (biochemical pActivity 4.68)
CHLORPHENOXAMINE: REP (biochemical pActivity 4.7); HRH1 (antagonist; drug target)
ML107: REP (biochemical pActivity 4.74)
PYR41: REP (biochemical pActivity 4.76)
Aloin B: REP (biochemical pActivity 4.78); EPHX2 (biochemical pActivity 4.47)
ACETIC ACID: REP (biochemical pActivity 4.79); DPP4 (biochemical pActivity 7.74); DPP8 (biochemical pActivity 4.32)
Shikalkin: REP (biochemical pActivity 4.8)
XANTHOHUMOL: REP (biochemical pActivity 4.8)
TERCONAZOLE: REP (biochemical pActivity 4.81)
TELAPREVIR: REP (biochemical pActivity 4.82)
ALOIN: REP (biochemical pActivity 4.84)
SY110: REP (biochemical pActivity 4.84)
eltrombopag: REP (biochemical pActivity 4.86)
Schaftoside: REP (biochemical pActivity 4.89)
HY-17542: REP (biochemical pActivity 4.96)
PLpro Inhibitor: REP (biochemical pActivity 4.99); 1A (biochemical pActivity 6.25)
PD193935: REP (biochemical pActivity 5.0); ORF1A (inhibitor; covalent)
Hemin: REP (biochemical pActivity 5.01)
LLL12: REP (biochemical pActivity 5.01); STAT3 (inhibitor; biochemical pActivity 7.01; cellular pActivity 7.01)
CHEBULAGIC ACID: REP (biochemical pActivity 5.03)
PYRIDOXAMINE: REP (biochemical pActivity 5.04); LMNA (biochemical pActivity 6.35); AGER (inhibitor)
MPro N3: REP (biochemical pActivity 5.05); 1A (inhibitor; covalent)
TC-067533: REP (biochemical pActivity 5.06); 1A (biochemical pActivity 5.06)
acetylleucyl-leucyl-norleucinal: REP (biochemical pActivity 5.07)
SARS-CoV-2 3CLpro-IN-2: REP (biochemical pActivity 5.07)
GRL0617: REP (biochemical pActivity 5.09; cellular pActivity 5.77); 1A (biochemical pActivity 6.22)
SGC0946: REP (biochemical pActivity 5.1); DNMT1 (biochemical pActivity 9.52); DOT1L (inhibitor; biochemical pActivity 9.52; cellular pActivity 8.06)
CoV nsp16 inhibitor 2a [PMID: 34257831]: REP (biochemical pActivity 5.1); GNMT (biochemical pActivity 8.07)
PLpro/RBD-IN-1: REP (biochemical pActivity 5.14); ACE2 (biochemical pActivity 5.06); S (biochemical pActivity 5.06)
